Organism: Gallus gallus
Source: miEAA, GO Annotations indirect mature

microRNAs (1):
- gga-miR-221-3p

microRNA set: perinuclear region of cytoplasm (GO:0048471)
